Organism: Homo sapiens
Source: GTRD 20.06 (part 9 of 10)
Method: at least one ChIP-seq meta-cluster of the factor in the promoter, -1000 to +100 bp from the transcription start site

Bound genes, continued:
RIMKLA RIMKLB RIMOC1 RIMS1 RIMS3 RIN1 RIN2 RIN3 RING1 RINL RINT1 RIOK1 RIOK2 RIOK3 RIOX1 RIOX2 RIPK1 RIPK2 RIPK3 RIPK4 RIPOR1 RIPOR2 RIPOR3 RIPOR3-AS1 RIPPLY2
RIT1 RITA1 RLBP1 RLF RLIG1 RLIM RLN1 RLN2 RMC1 RMDN1 RMDN2 RMDN3 RMI1 RMI2 RMND1 RMND5A RMND5B RMP24 RMP64 RMRP RMST RN7SK RN7SKP103 RN7SKP105 RN7SKP11
RN7SKP111 RN7SKP114 RN7SKP115 RN7SKP119 RN7SKP122 RN7SKP125 RN7SKP130 RN7SKP134 RN7SKP143 RN7SKP151 RN7SKP152 RN7SKP153 RN7SKP157 RN7SKP17 RN7SKP175 RN7SKP188 RN7SKP19 RN7SKP190 RN7SKP192 RN7SKP193 RN7SKP195 RN7SKP199 RN7SKP2 RN7SKP204 RN7SKP220
RN7SKP222 RN7SKP223 RN7SKP23 RN7SKP232 RN7SKP235 RN7SKP239 RN7SKP241 RN7SKP244 RN7SKP248 RN7SKP259 RN7SKP272 RN7SKP276 RN7SKP279 RN7SKP283 RN7SKP287 RN7SKP295 RN7SKP297 RN7SKP33 RN7SKP37 RN7SKP39 RN7SKP40 RN7SKP49 RN7SKP54 RN7SKP56 RN7SKP59
RN7SKP64 RN7SKP8 RN7SKP85 RN7SKP92 RN7SKP97 RN7SL1 RN7SL108P RN7SL116P RN7SL125P RN7SL127P RN7SL130P RN7SL132P RN7SL144P RN7SL153P RN7SL160P RN7SL169P RN7SL180P RN7SL181P RN7SL198P RN7SL2 RN7SL208P RN7SL209P RN7SL211P RN7SL215P RN7SL222P
RN7SL229P RN7SL230P RN7SL242P RN7SL246P RN7SL252P RN7SL255P RN7SL269P RN7SL275P RN7SL296P RN7SL299P RN7SL3 RN7SL302P RN7SL303P RN7SL304P RN7SL308P RN7SL30P RN7SL322P RN7SL328P RN7SL329P RN7SL333P RN7SL334P RN7SL336P RN7SL339P RN7SL342P RN7SL346P
RN7SL353P RN7SL356P RN7SL368P RN7SL369P RN7SL36P RN7SL370P RN7SL371P RN7SL372P RN7SL375P RN7SL37P RN7SL381P RN7SL384P RN7SL385P RN7SL391P RN7SL393P RN7SL394P RN7SL411P RN7SL418P RN7SL41P RN7SL423P RN7SL43P RN7SL444P RN7SL446P RN7SL447P RN7SL449P
RN7SL454P RN7SL461P RN7SL470P RN7SL473P RN7SL481P RN7SL482P RN7SL494P RN7SL496P RN7SL499P RN7SL502P RN7SL50P RN7SL516P RN7SL518P RN7SL51P RN7SL521P RN7SL525P RN7SL526P RN7SL530P RN7SL531P RN7SL535P RN7SL541P RN7SL546P RN7SL568P RN7SL575P RN7SL577P
RN7SL578P RN7SL587P RN7SL58P RN7SL592P RN7SL594P RN7SL600P RN7SL608P RN7SL615P RN7SL623P RN7SL624P RN7SL633P RN7SL634P RN7SL635P RN7SL636P RN7SL653P RN7SL659P RN7SL665P RN7SL666P RN7SL670P RN7SL672P RN7SL680P RN7SL684P RN7SL685P RN7SL688P RN7SL68P
RN7SL692P RN7SL700P RN7SL703P RN7SL714P RN7SL728P RN7SL731P RN7SL732P RN7SL734P RN7SL736P RN7SL738P RN7SL741P RN7SL744P RN7SL749P RN7SL757P RN7SL760P RN7SL761P RN7SL762P RN7SL774P RN7SL776P RN7SL788P RN7SL78P RN7SL792P RN7SL795P RN7SL809P RN7SL812P
RN7SL813P RN7SL815P RN7SL817P RN7SL820P RN7SL826P RN7SL832P RN7SL843P RN7SL845P RN7SL847P RN7SL849P RN7SL851P RN7SL854P RN7SL862P RN7SL868P RN7SL87P RN7SL88P RN7SL96P RNA5-8SP4 RNA5S17 RNA5SP103 RNA5SP106 RNA5SP108 RNA5SP111 RNA5SP130 RNA5SP136
RNA5SP138 RNA5SP144 RNA5SP146 RNA5SP152 RNA5SP155 RNA5SP160 RNA5SP165 RNA5SP176 RNA5SP177 RNA5SP18 RNA5SP180 RNA5SP184 RNA5SP19 RNA5SP191 RNA5SP192 RNA5SP194 RNA5SP20 RNA5SP200 RNA5SP201 RNA5SP204 RNA5SP208 RNA5SP21 RNA5SP210 RNA5SP211 RNA5SP215
RNA5SP216 RNA5SP218 RNA5SP22 RNA5SP222 RNA5SP23 RNA5SP234 RNA5SP235 RNA5SP237 RNA5SP238 RNA5SP240 RNA5SP241 RNA5SP242 RNA5SP243 RNA5SP245 RNA5SP259 RNA5SP264 RNA5SP268 RNA5SP27 RNA5SP272 RNA5SP273 RNA5SP277 RNA5SP278 RNA5SP283 RNA5SP297 RNA5SP302
RNA5SP304 RNA5SP308 RNA5SP309 RNA5SP318 RNA5SP321 RNA5SP324 RNA5SP333 RNA5SP334 RNA5SP347 RNA5SP352 RNA5SP353 RNA5SP360 RNA5SP362 RNA5SP368 RNA5SP37 RNA5SP371 RNA5SP379 RNA5SP38 RNA5SP382 RNA5SP383 RNA5SP39 RNA5SP390 RNA5SP392 RNA5SP40 RNA5SP402
RNA5SP403 RNA5SP404 RNA5SP406 RNA5SP408 RNA5SP409 RNA5SP410 RNA5SP412 RNA5SP413 RNA5SP419 RNA5SP420 RNA5SP421 RNA5SP422 RNA5SP423 RNA5SP424 RNA5SP429 RNA5SP430 RNA5SP432 RNA5SP436 RNA5SP44 RNA5SP440 RNA5SP441 RNA5SP442 RNA5SP443 RNA5SP452 RNA5SP456
RNA5SP458 RNA5SP465 RNA5SP467 RNA5SP478 RNA5SP479 RNA5SP483 RNA5SP486 RNA5SP488 RNA5SP490 RNA5SP492 RNA5SP493 RNA5SP499 RNA5SP505 RNA5SP51 RNA5SP512 RNA5SP517 RNA5SP531 RNA5SP56 RNA5SP60 RNA5SP68 RNA5SP72 RNA5SP77 RNA5SP78 RNA5SP82 RNA5SP85
RNA5SP86 RNA5SP88 RNA5SP89 RNA5SP90 RNA5SP91 RNASE11 RNASE12 RNASE13 RNASE2 RNASE3 RNASE4 RNASE6 RNASE7 RNASE8 RNASE9 RNASEH1 RNASEH1-DT RNASEH2A RNASEH2B RNASEH2C RNASEK RNASEK-C17orf49 RNASET2 RND1 RND2
RND3 RNF10 RNF103 RNF103-CHMP3 RNF11 RNF111 RNF113A RNF114 RNF115 RNF121 RNF122 RNF123 RNF125 RNF126 RNF126P1 RNF128 RNF13 RNF130 RNF135 RNF138 RNF138P2 RNF139 RNF139-DT RNF14 RNF141
RNF144A RNF144B RNF145 RNF146 RNF149 RNF150 RNF151 RNF152 RNF157 RNF157-AS1 RNF166 RNF167 RNF168 RNF169 RNF17 RNF170 RNF175 RNF180 RNF181 RNF182 RNF185 RNF186 RNF187 RNF19A RNF19B
RNF2 RNF20 RNF207 RNF212 RNF212B RNF213 RNF213-AS1 RNF214 RNF215 RNF216 RNF216P1 RNF217 RNF217-AS1 RNF220 RNF222 RNF223 RNF224 RNF225 RNF227 RNF24 RNF25 RNF26 RNF31 RNF32 RNF32-DT
RNF34 RNF38 RNF39 RNF4 RNF40 RNF41 RNF43 RNF44 RNF5 RNF6 RNF7 RNF8 RNFT1 RNFT1-DT RNFT2 RNGTT RNH1 RNLS RNMT RNPC3 RNPC3-DT RNPEP RNPEPL1 RNPS1 RNU1-1
RNU1-100P RNU1-103P RNU1-108P RNU1-115P RNU1-131P RNU1-141P RNU1-146P RNU1-150P RNU1-154P RNU1-19P RNU1-2 RNU1-20P RNU1-31P RNU1-34P RNU1-38P RNU1-55P RNU1-5P RNU1-65P RNU1-6P RNU1-70P RNU1-75P RNU1-93P RNU1-94P RNU1-96P RNU105C
RNU11 RNU11-2P RNU11-5P RNU12 RNU2-11P RNU2-12P RNU2-15P RNU2-17P RNU2-19P RNU2-2 RNU2-20P RNU2-28P RNU2-33P RNU2-34P RNU2-37P RNU2-39P RNU2-4P RNU2-52P RNU2-54P RNU2-61P RNU2-63P RNU2-68P RNU2-72P RNU2-8P RNU4-11P
RNU4-18P RNU4-2 RNU4-21P RNU4-22P RNU4-24P RNU4-25P RNU4-32P RNU4-36P RNU4-38P RNU4-39P RNU4-40P RNU4-41P RNU4-43P RNU4-44P RNU4-47P RNU4-50P RNU4-51P RNU4-57P RNU4-59P RNU4-62P RNU4-63P RNU4-67P RNU4-69P RNU4-70P RNU4-71P
RNU4-72P RNU4-73P RNU4-75P RNU4-76P RNU4-83P RNU4-86P RNU4-89P RNU4-91P RNU4ATAC RNU4ATAC11P RNU4ATAC16P RNU4ATAC2P RNU4ATAC3P RNU5A-1 RNU5A-8P RNU5B-1 RNU5B-4P RNU5D-1 RNU5E-1 RNU5E-10P RNU5E-4P RNU5E-6P RNU5E-9P RNU5F-1 RNU5F-8P
RNU6-1 RNU6-1001P RNU6-1005P RNU6-1008P RNU6-1009P RNU6-1013P RNU6-1016P RNU6-1021P RNU6-1032P RNU6-1034P RNU6-1039P RNU6-1055P RNU6-105P RNU6-1062P RNU6-1069P RNU6-1073P RNU6-107P RNU6-1080P RNU6-1093P RNU6-1095P RNU6-1096P RNU6-1104P RNU6-1105P RNU6-1106P RNU6-1110P
RNU6-1116P RNU6-1120P RNU6-112P RNU6-1131P RNU6-113P RNU6-1145P RNU6-1146P RNU6-1154P RNU6-1156P RNU6-1159P RNU6-115P RNU6-1160P RNU6-1167P RNU6-1177P RNU6-117P RNU6-1180P RNU6-1181P RNU6-1189P RNU6-1190P RNU6-1196P RNU6-1201P RNU6-1204P RNU6-1213P RNU6-1218P RNU6-1220P
RNU6-1223P RNU6-1226P RNU6-1228P RNU6-122P RNU6-1230P RNU6-1231P RNU6-1233P RNU6-1237P RNU6-1240P RNU6-1243P RNU6-1261P RNU6-1262P RNU6-1273P RNU6-1276P RNU6-1277P RNU6-1281P RNU6-128P RNU6-1291P RNU6-1298P RNU6-12P RNU6-1305P RNU6-1309P RNU6-1314P RNU6-1324P RNU6-1327P
RNU6-1337P RNU6-1338P RNU6-135P RNU6-136P RNU6-142P RNU6-143P RNU6-144P RNU6-151P RNU6-153P RNU6-157P RNU6-160P RNU6-161P RNU6-163P RNU6-170P RNU6-171P RNU6-174P RNU6-177P RNU6-178P RNU6-180P RNU6-181P RNU6-188P RNU6-194P RNU6-197P RNU6-19P RNU6-2
RNU6-20P RNU6-210P RNU6-221P RNU6-228P RNU6-22P RNU6-230P RNU6-237P RNU6-238P RNU6-239P RNU6-243P RNU6-247P RNU6-251P RNU6-253P RNU6-258P RNU6-261P RNU6-263P RNU6-268P RNU6-269P RNU6-26P RNU6-275P RNU6-277P RNU6-27P RNU6-283P RNU6-287P RNU6-293P
RNU6-295P RNU6-301P RNU6-304P RNU6-307P RNU6-308P RNU6-312P RNU6-313P RNU6-315P RNU6-316P RNU6-31P RNU6-323P RNU6-328P RNU6-334P RNU6-339P RNU6-344P RNU6-354P RNU6-360P RNU6-361P RNU6-369P RNU6-373P RNU6-374P RNU6-377P RNU6-380P RNU6-381P RNU6-387P
RNU6-394P RNU6-395P RNU6-397P RNU6-406P RNU6-407P RNU6-40P RNU6-411P RNU6-41P RNU6-422P RNU6-42P RNU6-430P RNU6-432P RNU6-433P RNU6-446P RNU6-450P RNU6-454P RNU6-456P RNU6-464P RNU6-466P RNU6-469P RNU6-474P RNU6-482P RNU6-495P RNU6-497P RNU6-499P
RNU6-502P RNU6-513P RNU6-519P RNU6-520P RNU6-524P RNU6-530P RNU6-531P RNU6-532P RNU6-535P RNU6-541P RNU6-548P RNU6-554P RNU6-560P RNU6-563P RNU6-564P RNU6-565P RNU6-566P RNU6-574P RNU6-583P RNU6-588P RNU6-591P RNU6-592P RNU6-593P RNU6-600P RNU6-601P
RNU6-603P RNU6-605P RNU6-611P RNU6-617P RNU6-623P RNU6-628P RNU6-629P RNU6-638P RNU6-639P RNU6-63P RNU6-643P RNU6-645P RNU6-647P RNU6-654P RNU6-657P RNU6-658P RNU6-65P RNU6-663P RNU6-678P RNU6-680P RNU6-681P RNU6-682P RNU6-690P RNU6-692P RNU6-695P
RNU6-696P RNU6-7 RNU6-720P RNU6-723P RNU6-724P RNU6-726P RNU6-728P RNU6-730P RNU6-741P RNU6-743P RNU6-744P RNU6-748P RNU6-750P RNU6-751P RNU6-754P RNU6-765P RNU6-768P RNU6-784P RNU6-792P RNU6-796P RNU6-797P RNU6-8 RNU6-800P RNU6-806P RNU6-807P
RNU6-808P RNU6-813P RNU6-819P RNU6-821P RNU6-826P RNU6-833P RNU6-838P RNU6-839P RNU6-83P RNU6-841P RNU6-842P RNU6-850P RNU6-863P RNU6-864P RNU6-865P RNU6-873P RNU6-879P RNU6-883P RNU6-884P RNU6-886P RNU6-887P RNU6-890P RNU6-898P RNU6-899P RNU6-89P
RNU6-9 RNU6-900P RNU6-906P RNU6-90P RNU6-912P RNU6-916P RNU6-918P RNU6-919P RNU6-920P RNU6-921P RNU6-923P RNU6-925P RNU6-928P RNU6-929P RNU6-92P RNU6-932P RNU6-937P RNU6-951P RNU6-952P RNU6-954P RNU6-960P RNU6-972P RNU6-97P RNU6-980P RNU6-983P
RNU6-988P RNU6-990P RNU6-991P RNU6-993P RNU6-995P RNU6-996P RNU6-999P RNU6ATAC RNU6ATAC11P RNU6ATAC14P RNU6ATAC23P RNU6ATAC24P RNU6ATAC32P RNU6ATAC34P RNU6ATAC39P RNU6ATAC40P RNU6ATAC41P RNU7-1 RNU7-10P RNU7-116P RNU7-11P RNU7-120P RNU7-124P RNU7-136P RNU7-140P
RNU7-143P RNU7-156P RNU7-160P RNU7-171P RNU7-183P RNU7-187P RNU7-18P RNU7-194P RNU7-195P RNU7-19P RNU7-20P RNU7-23P RNU7-26P RNU7-27P RNU7-2P RNU7-30P RNU7-35P RNU7-3P RNU7-43P RNU7-45P RNU7-53P RNU7-54P RNU7-55P RNU7-56P RNU7-57P
RNU7-60P RNU7-65P RNU7-66P RNU7-73P RNU7-79P RNU7-90P RNVU1-14 RNVU1-18 RNVU1-19 RNVU1-2 RNVU1-21 RNVU1-22 RNVU1-23 RNVU1-24 RNVU1-26 RNVU1-27 RNVU1-28 RNVU1-2A RNVU1-3 RNVU1-32 RNVU1-33 RNVU1-34 RNVU1-4 RNVU1-6 RNY1
RNY1P1 RNY1P10 RNY1P11 RNY1P16 RNY1P6 RNY3 RNY3P11 RNY3P12 RNY3P2 RNY3P7 RNY4 RNY4P17 RNY4P20 RNY4P6 RNY4P7 RO60 ROBO1 ROBO3 ROBO4 ROCK1 ROCK1P1 ROCK2 ROGDI ROM1 ROMO1
ROPN1 ROPN1L ROR1 ROR1-AS1 ROR2 RORA RORA-AS1 RORB RORC ROS1 ROSSALIND RP1 RP1L1 RP2 RP9 RP9P RPA1 RPA2 RPA3 RPA4 RPAIN RPAP1 RPAP2 RPAP3 RPE
RPEL1 RPEP6 RPF1 RPF2 RPGR RPGRIP1 RPGRIP1L RPH3A RPH3AL RPIA RPL10 RPL10A RPL10AP2 RPL10AP4 RPL10AP7 RPL10AP9 RPL10P1 RPL10P11 RPL10P15 RPL10P4 RPL10P5 RPL10P8 RPL11 RPL11P1 RPL11P2
RPL12 RPL12P12 RPL12P20 RPL12P25 RPL12P3 RPL12P6 RPL13 RPL13A RPL13AP17 RPL13AP20 RPL13AP22 RPL13AP27 RPL13AP3 RPL13AP6 RPL13P10 RPL13P11 RPL13P5 RPL13P8 RPL14 RPL14P3 RPL15 RPL15P16 RPL17 RPL17-C18orf32 RPL17P15
RPL17P2 RPL17P21 RPL17P28 RPL17P29 RPL17P34 RPL17P36 RPL17P37 RPL17P39 RPL17P43 RPL17P5 RPL17P6 RPL17P8 RPL18 RPL18A RPL18AP14 RPL18P10 RPL18P13 RPL18P3 RPL19 RPL19P11 RPL19P14 RPL19P19 RPL19P3 RPL19P6 RPL21
RPL21P102 RPL21P103 RPL21P116 RPL21P117 RPL21P122 RPL21P137 RPL21P18 RPL21P2 RPL21P23 RPL21P25 RPL21P26 RPL21P27 RPL21P42 RPL21P5 RPL21P50 RPL21P54 RPL21P67 RPL21P7 RPL21P74 RPL21P8 RPL21P92 RPL21P93 RPL21P95 RPL21P96 RPL22
RPL22L1 RPL22P13 RPL23 RPL23A RPL23AP18 RPL23AP21 RPL23AP22 RPL23AP23 RPL23AP33 RPL23AP5 RPL23AP51 RPL23AP55 RPL23AP66 RPL23AP7 RPL23AP77 RPL23AP79 RPL23AP8 RPL23AP81 RPL23AP82 RPL23AP87 RPL23AP92 RPL23AP94 RPL23P6 RPL24 RPL24P3
RPL24P5 RPL24P8 RPL26 RPL26L1 RPL26L1-AS1 RPL26P10 RPL26P13 RPL26P22 RPL26P29 RPL26P8 RPL27 RPL27A RPL27AP5 RPL27P2 RPL28 RPL29 RPL29P34 RPL3 RPL30 RPL30P5 RPL30P9 RPL31 RPL31P19 RPL31P20 RPL31P22
RPL31P24 RPL31P25 RPL31P28 RPL31P29 RPL31P37 RPL31P38 RPL31P43 RPL31P44 RPL31P54 RPL31P62 RPL31P64 RPL32 RPL32P20 RPL32P22 RPL32P23 RPL32P25 RPL32P27 RPL32P3 RPL32P30 RPL34 RPL34-DT RPL34P18 RPL34P22 RPL34P29 RPL34P31
RPL34P6 RPL35 RPL35A RPL35AP RPL35AP10 RPL35AP17 RPL35AP29 RPL36 RPL36A RPL36A-HNRNPH2 RPL36AL RPL36AP14 RPL36AP21 RPL36AP35 RPL36AP41 RPL36AP48 RPL36P10 RPL36P20 RPL36P7 RPL37 RPL37A RPL37A-DT RPL37AP4 RPL37P11 RPL37P14
RPL37P18 RPL37P21 RPL37P25 RPL37P9 RPL38 RPL39 RPL39L RPL39P16 RPL39P28 RPL3L RPL3P4 RPL3P7 RPL4 RPL41 RPL41P2 RPL4P1 RPL4P2 RPL4P6 RPL5 RPL5P10 RPL5P11 RPL5P19 RPL5P21 RPL5P24 RPL5P28
RPL5P29 RPL5P4 RPL5P7 RPL6 RPL6P12 RPL6P2 RPL6P21 RPL6P24 RPL6P25 RPL6P3 RPL6P32 RPL7 RPL7A RPL7AP15 RPL7AP26 RPL7AP3 RPL7AP34 RPL7AP35 RPL7AP36 RPL7AP4 RPL7AP47 RPL7AP51 RPL7AP52 RPL7AP58 RPL7AP6
RPL7AP60 RPL7AP63 RPL7AP74 RPL7AP8 RPL7AP80 RPL7AP82 RPL7AP83 RPL7L1 RPL7L1P8 RPL7L1P9 RPL7P12 RPL7P13 RPL7P29 RPL7P30 RPL7P38 RPL7P43 RPL7P52 RPL7P57 RPL7P61 RPL8 RPL8P3 RPL8P4 RPL8P5 RPL9 RPL9P12
RPL9P14 RPL9P16 RPL9P24 RPL9P3 RPL9P30 RPLP0 RPLP0P10 RPLP0P12 RPLP0P2 RPLP0P3 RPLP0P4 RPLP0P8 RPLP1 RPLP1P13 RPLP2 RPLP2P4 RPN1 RPN2 RPP14 RPP21 RPP25 RPP25L RPP30 RPP38 RPP38-DT
RPP40 RPPH1 RPRD1A RPRD1B RPRD2 RPRM RPRML RPS10 RPS10-NUDT3 RPS10P8 RPS11 RPS11P4 RPS12 RPS12P5 RPS13 RPS13P3 RPS13P7 RPS13P8 RPS14 RPS14P10 RPS15 RPS15A RPS15AP1 RPS15AP11 RPS15AP12
RPS15AP16 RPS15AP20 RPS15AP23 RPS15AP26 RPS15AP29 RPS15AP30 RPS15AP31 RPS15P1 RPS15P2 RPS16 RPS16P6 RPS17 RPS17P1 RPS17P13 RPS17P2 RPS17P6 RPS18 RPS18P1 RPS18P14 RPS18P3 RPS18P4 RPS19 RPS19BP1 RPS2 RPS20
RPS20P17 RPS20P23 RPS20P25 RPS20P28 RPS20P29 RPS20P9 RPS21 RPS21-DT RPS23 RPS23P3 RPS23P5 RPS23P8 RPS24 RPS24P12 RPS25 RPS25P7 RPS26 RPS26P21 RPS26P22 RPS26P27 RPS27 RPS27A RPS27AP11 RPS27AP4 RPS27AP6
RPS27AP8 RPS27AP9 RPS27L RPS27P22 RPS27P27 RPS27P28 RPS27P30 RPS28 RPS28P5 RPS29 RPS29P20 RPS29P24 RPS2P10 RPS2P11 RPS2P13 RPS2P21 RPS2P23 RPS2P32 RPS2P34 RPS2P35 RPS2P37 RPS2P46 RPS2P54 RPS3 RPS3A
RPS3AP10 RPS3AP11 RPS3AP28 RPS3AP44 RPS3P2 RPS4X RPS4XP11 RPS4XP12 RPS4XP16 RPS4XP18 RPS4XP5 RPS4XP7 RPS4Y1 RPS5 RPS5P5 RPS6 RPS6KA1 RPS6KA2 RPS6KA2-IT1 RPS6KA3 RPS6KA4 RPS6KA5 RPS6KB1 RPS6KB2 RPS6KC1
RPS6KL1 RPS6P17 RPS6P21 RPS6P24 RPS7 RPS7P1 RPS7P11 RPS7P3 RPS8 RPS9 RPSA RPSAP11 RPSAP16 RPSAP24 RPSAP25 RPSAP31 RPSAP36 RPSAP40 RPSAP42 RPSAP43 RPSAP46 RPSAP52 RPSAP54 RPSAP62 RPSAP65
RPSAP72 RPSAP74 RPTOR RPUSD1 RPUSD2 RPUSD3 RPUSD4 RRAD RRAGA RRAGB RRAGC RRAGC-DT RRAGD RRAS RRAS2 RRBP1 RREB1 RRH RRM1 RRM2 RRM2B RRN3 RRN3P1 RRP1 RRP12
RRP15 RRP1B RRP36 RRP7A RRP7BP RRP8 RRP9 RRS1 RRS1-DT RSAD1 RSBN1 RSBN1L RSF1 RSKR RSL1D1 RSL24D1 RSPH1 RSPH1-DT RSPH14 RSPH3 RSPH4A RSPH9 RSPO1 RSPO2 RSPO3
RSPRY1 RSRC1 RSRC2 RSRP1 RSU1 RTBDN RTCA RTCB RTEL1 RTEL1-TNFRSF6B RTF1 RTF2 RTKN RTKN2 RTL10 RTL3 RTL5 RTL6 RTL8A RTL8B RTL8C RTL9 RTN2 RTN3 RTN4
RTN4IP1 RTN4R RTN4RL1 RTN4RL2 RTP4 RTRAF RTTN RUBCN RUBCNL RUFY1 RUFY2 RUFY3 RUFY4 RUMY1 RUMY2 RUNDC1 RUNDC3A RUNDC3B RUNX1T1 RUNX2 RUNX3 RUSC1 RUSC1-AS1 RUSC2 RUSF1
RUSF1-DT RUVBL1 RUVBL1-AS1 RUVBL2 RWDD1 RWDD2A RWDD2B RWDD3 RWDD3-DT RWDD4 RXFP1 RXFP4 RXRA RXRB RXYLT1 RXYLT1-AS1 RYK RYR1 RYR2 RYR3 RYR3-DT S100A1 S100A10 S100A11 S100A12
S100A13 S100A14 S100A16 S100A2 S100A3 S100A4 S100A5 S100A6 S100A7A S100A8 S100A9 S100B S100P S100PBP S100Z S1PR1 S1PR2 S1PR3 S1PR4 S1PR5 SAA1 SAA2 SAA2-SAA4 SAAL1 SAC3D1
SACK1A SACK1A-AS1 SACK1B SACK1D SACK1E SACK1G SACK1H SACM1L SACS SAE1 SAFB SAFB2 SAG SAILR SALL1 SALL2 SALL4 SAMD10 SAMD11 SAMD12 SAMD13 SAMD14 SAMD15 SAMD3 SAMD4A
SAMD4B SAMD5 SAMD8 SAMD9 SAMHD1 SAMM50 SAMMSON SAMTOR SANBR SAP130 SAP18 SAP30 SAP30-DT SAP30BP SAP30BP-AS1 SAP30L SAP30L-AS1 SAPCD1 SAPCD2 SAR1A SAR1B SARAF SARDH SARM1 SARNP
SARS1 SARS2 SART1 SART3 SASH1 SASH3 SASS6 SAT1 SAT1-DT SAT2 SATB1 SATB2 SATB2-AS1 SAV1 SAXO1 SAXO2 SAXO3 SAXO4 SAXO5 SAXO6 SAYSD1 SBDS SBDSP1 SBF1 SBF2
SBF2-AS1 SBK1 SBK2 SBK3 SBNO1 SBNO1-AS1 SBNO2 SBSN SBSPON SC5D SCAANT1 SCAF1 SCAF11 SCAF4 SCAF8 SCAI SCAMP1 SCAMP1-AS1 SCAMP2 SCAMP3 SCAMP4 SCAMP5 SCAND1 SCAND3 SCAND3-AS1
SCAP SCAPER SCARA3 SCARA5 SCARB1 SCARB2 SCARF1 SCARF2 SCARNA11 SCARNA13 SCARNA14 SCARNA15 SCARNA16 SCARNA17 SCARNA2 SCARNA3 SCARNA5 SCARNA9 SCAT1 SCAT2 SCAT8 SCCPDH SCD SCD5 SCDAL
SCEL SCEL-AS1 SCFD1 SCFD2 SCFD2-AS1 SCG2 SCG3 SCG5 SCG5-AS1 SCGB1D2 SCGB2A1 SCGB2B2 SCGB3A1 SCGB3A2 SCGN SCHIP1 SCIN SCIRT SCLT1 SCLY SCMH1 SCMH1-DT SCML1 SCML2 SCML2P1
SCML4 SCN1A SCN1B SCN2A SCN2B SCN3B SCN4A SCN4B SCN5A SCN7A SCN8A SCN9A SCNN1A SCNN1B SCNN1D SCNN1G SCO1 SCO2 SCOC SCP2 SCPEP1 SCRG1 SCRIB SCRN1 SCRN2
SCRN3 SCRT1 SCRT2 SCTR SCTR-AS1 SCUBE1 SCUBE1-AS1 SCUBE1-AS2 SCUBE2 SCUBE3 SCX SCYL1 SCYL2 SCYL2P1 SCYL3 SDAD1 SDAD1P1 SDC1 SDC2 SDC3 SDC4 SDCBP SDCBP2 SDCBP2-AS1 SDCBPP3
SDCCAG8 SDE2 SDF2 SDF2L1 SDF4 SDHA SDHAF1 SDHAF2 SDHAF3 SDHAF4 SDHAP1 SDHAP2 SDHAP3 SDHAP4 SDHB SDHC SDHD SDK1 SDK2 SDR16C5 SDR16C6P SDR39U1 SDR42E1 SDR42E2 SDS
SDSL SEC11A SEC11C SEC13 SEC14L1 SEC14L2 SEC14L3 SEC14L5 SEC16A SEC1P SEC22A SEC22B SEC22C SEC23A SEC23A-AS1 SEC23B SEC23IP SEC24A SEC24B SEC24B-AS1 SEC24C SEC24D SEC31A SEC31B SEC61A1
SEC61A2 SEC61B SEC61G SEC61G-DT SEC62 SEC63 SECISBP2 SECISBP2L SECTM1 SEH1L SEL1L SEL1L2 SEL1L3 SELENBP1 SELENOF SELENOH SELENOI SELENOK SELENOM SELENON SELENOO SELENOOLP SELENOP SELENOS SELENOT
SELENOV SELENOW SELL SELP SELPLG SEM1 SEMA3A SEMA3B SEMA3C SEMA3D SEMA3E SEMA3F SEMA3F-AS1 SEMA3G SEMA4A SEMA4B SEMA4C SEMA4D SEMA4F SEMA4G SEMA5A SEMA5A-AS1 SEMA5B SEMA6A SEMA6A-AS2
SEMA6B SEMA6C SEMA6D SEMA7A SENCR SENP1 SENP2 SENP3 SENP5 SENP6 SENP7 SENP8 SEPHS1 SEPHS1P6 SEPHS2 SEPSECS SEPTIN1 SEPTIN10 SEPTIN11 SEPTIN12 SEPTIN14 SEPTIN2 SEPTIN2P1 SEPTIN3 SEPTIN4
SEPTIN4-AS1 SEPTIN5 SEPTIN7 SEPTIN7-DT SEPTIN7P1 SEPTIN7P13 SEPTIN7P2 SEPTIN7P9 SEPTIN8 SEPTIN9 SEPTIN9-DT SERAC1 SERBP1 SERF2 SERGEF SERHL SERHL2 SERINC1 SERINC2 SERINC3 SERINC4 SERINC5 SERP1 SERP2 SERPINA1
SERPINA11 SERPINA3 SERPINA4 SERPINA5 SERPINB1 SERPINB10 SERPINB13 SERPINB2 SERPINB5 SERPINB6 SERPINB7 SERPINB8 SERPINB9 SERPINC1 SERPINE1 SERPINE2 SERPINF1 SERPING1 SERPINH1 SERPINI1 SERTAD1 SERTAD2 SERTAD3 SERTAD3-AS1 SERTAD4
SESN1 SESN2 SESN3 SESTD1 SET SETBP1 SETBP1-DT SETD1A SETD1B SETD2 SETD3 SETD4 SETD5 SETD6 SETD9 SETDB1 SETDB2 SETMAR SETX SEZ6 SEZ6L SEZ6L2 SF1 SF3A1 SF3A2
SF3A2P1 SF3A3 SF3B1 SF3B2 SF3B3 SF3B4 SF3B5 SF3B6 SFI1 SFMBT1 SFMBT2 SFN SFPQ SFR1 SFRP4 SFSWAP SFT2D1 SFT2D2 SFT2D3 SFTA1P SFTA2 SFTA3 SFTPA2 SFTPB SFTPC
SFTPD SFXN1 SFXN2 SFXN3 SFXN4 SFXN5 SGCA SGCB SGCD SGCE SGF29 SGIP1 SGK1 SGK2 SGK3 SGMS1 SGMS2 SGO1 SGO2 SGPL1 SGPP1 SGPP2 SGSH SGSM1 SGSM2
SGSM3 SGTA SGTB SH2B1 SH2B2 SH2B3 SH2D2A SH2D3A SH2D3C SH2D4A SH2D4B SH2D5 SH2D6 SH2D7 SH3BGR SH3BGRL SH3BGRL2 SH3BGRL3 SH3BP1 SH3BP2 SH3BP4 SH3BP5 SH3BP5L SH3D19 SH3GL1
SH3GL3 SH3GLB1 SH3GLB2 SH3KBP1 SH3PXD2A SH3PXD2A-AS1 SH3PXD2B SH3RF1 SH3RF2 SH3RF3 SH3TC1 SH3TC2 SH3TC2-DT SH3YL1 SHANK1 SHANK2 SHARPIN SHB SHBG SHC1 SHC2 SHC3 SHC4 SHCBP1 SHCBP1L
SHD SHE SHF SHFL SHH SHISA2 SHISA4 SHISA5 SHISA7 SHISA8 SHISAL2B SHKBP1 SHLD1 SHLD2 SHLD3 SHMT1 SHMT2 SHOC1 SHOC2 SHOX2 SHPK SHPRH SHQ1 SHROOM1 SHROOM2
SHROOM3 SHTN1 SI SIAE SIAH1 SIAH2 SIAH3 SIDT1 SIDT2 SIGIRR SIGLEC1 SIGLEC15 SIGLEC7 SIGLEC9 SIGLECL1 SIGMAR1 SIK2 SIK3 SIKE1 SIL1 SIM1 SIM2 SIMC1 SIN3A SIN3B
SINHCAF SIPA1 SIPA1L1 SIPA1L1-AS1 SIPA1L2 SIPA1L3 SIRAL1 SIRAL2 SIRLNT SIRPA SIRPB2 SIRPG SIRPG-AS1 SIRT1 SIRT2 SIRT3 SIRT4 SIRT5 SIRT6 SIRT7 SIVA1 SIX1 SIX2 SIX3 SIX3-AS1
SIX4 SIX5 SKA1 SKA2 SKA3 SKAP1 SKAP1-AS2 SKAP2 SKI SKIC2 SKIC3 SKIC8 SKIDA1 SKIL SKOR1 SKOR1-AS1 SKP1 SKP1P4 SKP2 SLA SLA2 SLAIN1 SLAIN2 SLAMF1 SLAMF7
SLAMF8 SLAMF9 SLBP SLC10A1 SLC10A2 SLC10A3 SLC10A6 SLC10A7 SLC11A1 SLC11A2 SLC12A1 SLC12A2 SLC12A2-DT SLC12A3 SLC12A4 SLC12A5 SLC12A5-AS1 SLC12A6 SLC12A7 SLC12A8 SLC12A9 SLC12A9-AS1 SLC13A1 SLC13A2 SLC13A3
SLC13A4 SLC13A5 SLC14A1 SLC14A2 SLC15A1 SLC15A2 SLC15A3 SLC15A4 SLC16A1 SLC16A10 SLC16A11 SLC16A12 SLC16A12-AS1 SLC16A13 SLC16A14 SLC16A1P1 SLC16A2 SLC16A3 SLC16A4 SLC16A5 SLC16A6 SLC16A7 SLC16A9 SLC17A1 SLC17A2
SLC17A3 SLC17A5 SLC17A6 SLC17A7 SLC17A8 SLC18A1 SLC18B1 SLC19A1 SLC19A2 SLC19A3 SLC1A1 SLC1A2 SLC1A3 SLC1A4 SLC1A5 SLC1A7 SLC20A1 SLC20A2 SLC22A10 SLC22A14 SLC22A15 SLC22A16 SLC22A17 SLC22A2 SLC22A23
SLC22A3 SLC22A31 SLC22A4 SLC22A5 SLC23A1 SLC23A2 SLC23A3 SLC24A1 SLC24A3 SLC24A4 SLC25A1 SLC25A10 SLC25A11 SLC25A12 SLC25A13 SLC25A14 SLC25A15 SLC25A16 SLC25A17 SLC25A18 SLC25A19 SLC25A20 SLC25A21 SLC25A21-AS1 SLC25A22
SLC25A23 SLC25A24 SLC25A25 SLC25A26 SLC25A27 SLC25A28 SLC25A29 SLC25A3 SLC25A30 SLC25A32 SLC25A33 SLC25A34 SLC25A35 SLC25A36 SLC25A37 SLC25A38 SLC25A39 SLC25A39P2 SLC25A4 SLC25A40 SLC25A42 SLC25A43 SLC25A44 SLC25A45 SLC25A46
SLC25A47 SLC25A48 SLC25A5 SLC25A5-AS1 SLC25A51 SLC25A53 SLC25A5P5 SLC25A6 SLC25A6P1 SLC25A6P3 SLC25A6P6 SLC26A1 SLC26A11 SLC26A2 SLC26A4 SLC26A6 SLC26A7 SLC26A8 SLC26A9 SLC27A1 SLC27A2 SLC27A3 SLC27A4 SLC27A5 SLC27A6
SLC28A2-AS1 SLC28A3 SLC28A3-AS1 SLC29A1 SLC29A2 SLC29A3 SLC29A4 SLC2A1 SLC2A1-DT SLC2A10 SLC2A11 SLC2A12 SLC2A13 SLC2A13P1 SLC2A14 SLC2A3 SLC2A4 SLC2A4RG SLC2A5 SLC2A6 SLC2A8 SLC2A9 SLC2A9-AS1 SLC30A1 SLC30A10
SLC30A2 SLC30A3 SLC30A4 SLC30A5 SLC30A6 SLC30A6-DT SLC30A7 SLC30A9 SLC31A1 SLC31A2 SLC33A1 SLC33A2 SLC34A1 SLC34A2 SLC35A1 SLC35A2 SLC35A3 SLC35A4 SLC35A5 SLC35B1 SLC35B2 SLC35B3 SLC35B4 SLC35C1 SLC35D1
SLC35D2 SLC35D3 SLC35D4 SLC35E1 SLC35E2B SLC35E3 SLC35E4 SLC35F2 SLC35F3 SLC35F4 SLC35F5 SLC35F6 SLC35G1 SLC35G2 SLC35H1 SLC36A1 SLC36A3 SLC36A4 SLC37A1 SLC37A2 SLC37A3 SLC37A4 SLC38A1 SLC38A10 SLC38A11
SLC38A12 SLC38A2 SLC38A2-AS1 SLC38A3 SLC38A4 SLC38A4-AS1 SLC38A5 SLC38A6 SLC38A7 SLC38A8 SLC38A9 SLC39A1 SLC39A10 SLC39A11 SLC39A12-AS1 SLC39A13 SLC39A13-AS1 SLC39A14 SLC39A2 SLC39A3 SLC39A4 SLC39A6 SLC39A7 SLC39A8 SLC39A9
SLC3A2 SLC40A1 SLC41A1 SLC41A2 SLC41A3 SLC41A3-AS1 SLC43A1 SLC43A2 SLC43A3 SLC44A1 SLC44A2 SLC44A3 SLC44A3-AS1 SLC44A4 SLC44A5 SLC45A1 SLC45A3 SLC45A4 SLC45A4-AS1 SLC46A1 SLC46A2 SLC46A3 SLC47A1 SLC47A1P1 SLC47A2
SLC48A1 SLC49A3 SLC49A4 SLC4A11 SLC4A1AP SLC4A1APP2 SLC4A2 SLC4A3 SLC4A4 SLC4A5 SLC4A7 SLC4A8 SLC4A8-AS1 SLC4A9 SLC50A1 SLC51A SLC51B SLC52A2 SLC52A3 SLC5A1 SLC5A2 SLC5A3 SLC5A4-AS1 SLC5A6 SLC5A9
SLC60A1 SLC60A2 SLC60A2-DT SLC61A1 SLC66A1 SLC66A1LP SLC66A2 SLC66A3 SLC67A1 SLC67A1-AS SLC67A2 SLC68A1 SLC6A11 SLC6A12 SLC6A12-AS1 SLC6A13 SLC6A15 SLC6A17 SLC6A17-AS1 SLC6A18 SLC6A19 SLC6A20 SLC6A3 SLC6A4 SLC6A6
SLC6A8 SLC6A9 SLC71A1 SLC71A2 SLC71A3P SLC75A1 SLC7A1 SLC7A11 SLC7A13 SLC7A2 SLC7A2-IT1 SLC7A4 SLC7A5 SLC7A5-AS1 SLC7A5P1 SLC7A6 SLC7A6OS SLC7A7 SLC7A8 SLC8A1 SLC8A2 SLC8A3 SLC8B1 SLC9A1 SLC9A2
SLC9A3-OT1 SLC9A5 SLC9A6 SLC9A7 SLC9A7P1 SLC9A8 SLC9A9 SLC9B1 SLC9B2 SLC9C2 SLC9D1 SLCO1A2 SLCO1B3 SLCO1C1 SLCO2A1 SLCO2B1 SLCO3A1 SLCO4A1 SLCO4C1 SLCO5A1 SLCO5A1-AS1 SLCO6A1 SLEAR SLF1 SLF2
SLFN11 SLFN12 SLFN12L SLFN13 SLFN5 SLFNL1 SLFNL1-AS1 SLIRP SLIRP-OT1 SLIT1 SLIT2 SLIT2-IT1 SLIT3 SLITRK3 SLITRK5 SLITRK6 SLK SLMAP SLN SLPI SLTM SLU7 SLX4 SLX4IP SLX9
SMAD1 SMAD1-AS2 SMAD2 SMAD3 SMAD3-AS1 SMAD4 SMAD5 SMAD6 SMAD7 SMAD9 SMAGP SMAP1 SMAP2 SMARCA1 SMARCA2 SMARCA4 SMARCA5 SMARCAD1 SMARCAD1-DT SMARCAL1 SMARCB1 SMARCC1 SMARCC2 SMARCD1 SMARCD2
SMARCD3 SMARCE1 SMARCE1P1 SMASR SMC1A SMC1B SMC2 SMC3 SMC4 SMC5 SMC6 SMCHD1 SMCO1 SMCO2 SMCO4 SMCR8 SMDT1 SMG1 SMG1P1 SMG1P3 SMG1P5 SMG5 SMG6 SMG7 SMG7-AS1
SMG8 SMG9 SMIM1 SMIM10 SMIM10L1 SMIM10L2B SMIM12 SMIM13 SMIM14 SMIM14-DT SMIM15 SMIM19 SMIM2-AS1 SMIM20 SMIM24 SMIM26 SMIM29 SMIM29-AS1 SMIM30 SMIM31 SMIM35 SMIM36 SMIM43 SMIM47 SMIM5
SMIM7 SMKR1 SMNDC1 SMO SMOC1 SMOC2 SMOX SMPD1 SMPD2 SMPD3 SMPD4 SMPD4BP SMPD4P1 SMPDL3A SMPDL3B SMS SMTN SMTNL2 SMU1 SMUG1 SMURF1 SMURF2 SMYD2 SMYD3 SMYD3-AS1
SMYD4 SMYD5 SNAI1 SNAI2 SNAI3 SNAI3-AS1 SNAP23 SNAP25 SNAP25-AS1 SNAP29 SNAP47 SNAP91 SNAPC1 SNAPC2 SNAPC3 SNAPC4 SNAPC5 SNAPIN SNCA SNCA-AS1 SNCAIP SNCAIP-AS2 SNCAIP-AS3 SNCB SNCG
SND1 SND1-IT1 SNED1 SNF8 SNHG1 SNHG10 SNHG11 SNHG12 SNHG15 SNHG16 SNHG17 SNHG18 SNHG19 SNHG20 SNHG21 SNHG25 SNHG26 SNHG28 SNHG29 SNHG3 SNHG31 SNHG32 SNHG33 SNHG4 SNHG5
SNHG7 SNHG8 SNIP1 SNN SNORA1 SNORA11B SNORA13 SNORA14A SNORA14B SNORA16A SNORA17A SNORA17B SNORA18 SNORA21 SNORA22B SNORA24 SNORA24B SNORA25 SNORA26 SNORA2A SNORA2B SNORA31 SNORA31B SNORA32 SNORA37
SNORA38 SNORA3A SNORA3B SNORA4 SNORA40B SNORA44 SNORA48 SNORA50C SNORA57 SNORA58B SNORA6 SNORA60 SNORA61 SNORA62 SNORA63B SNORA66 SNORA67 SNORA70 SNORA70H SNORA71A SNORA71D SNORA72 SNORA73A SNORA73B SNORA74
SNORA74A SNORA74D SNORA75B SNORA77B SNORA78 SNORA7A SNORA8 SNORA80B SNORA80C SNORA80D SNORA80E SNORA81 SNORA84 SNORC SNORD101 SNORD104 SNORD105 SNORD11 SNORD110 SNORD111 SNORD113-8 SNORD114-1 SNORD114-15 SNORD114-16 SNORD114-18
SNORD114-19 SNORD114-2 SNORD114-20 SNORD114-21 SNORD114-22 SNORD114-23 SNORD114-26 SNORD114-27 SNORD114-28 SNORD114-29 SNORD114-5 SNORD116-1 SNORD116-23 SNORD116-4 SNORD116-6 SNORD118 SNORD12 SNORD127 SNORD12B SNORD12C SNORD13 SNORD14 SNORD14A SNORD14E SNORD15A
SNORD15B SNORD16 SNORD17 SNORD18B SNORD18C SNORD19 SNORD19B SNORD19C SNORD1B SNORD1C SNORD2 SNORD21 SNORD24 SNORD25 SNORD26 SNORD27 SNORD28 SNORD32A SNORD33 SNORD35B SNORD36A SNORD36B SNORD36C SNORD37 SNORD38A
SNORD38B SNORD3D SNORD3G SNORD3J SNORD3P1 SNORD42B SNORD43 SNORD45A SNORD45B SNORD45C SNORD46 SNORD48 SNORD49A SNORD4A SNORD5 SNORD50B SNORD52 SNORD53 SNORD54 SNORD55 SNORD56B SNORD58A SNORD58B SNORD59A SNORD6
SNORD60 SNORD61 SNORD63 SNORD65 SNORD65C SNORD70 SNORD71 SNORD72 SNORD83A SNORD84 SNORD87 SNORD93 SNORD94 SNORD95 SNORD96A SNPH SNRK SNRNP200 SNRNP25 SNRNP27 SNRNP35 SNRNP40 SNRNP48 SNRNP70 SNRPA
SNRPA1 SNRPA1-DT SNRPB SNRPB2 SNRPB2P1 SNRPBP1 SNRPC SNRPD1 SNRPD2 SNRPD3 SNRPE SNRPF SNRPF-DT SNRPG SNRPGP18 SNRPGP19 SNRPN SNTA1 SNTB1 SNTB2 SNTG1 SNTG2 SNTG2-AS1 SNU13 SNUPN
SNURF SNW1 SNX1 SNX10 SNX10-AS1 SNX11 SNX12 SNX13 SNX14 SNX15 SNX16 SNX17 SNX18 SNX19 SNX2 SNX21 SNX22 SNX24 SNX25 SNX25P1 SNX27 SNX29 SNX29P2 SNX3 SNX30
SNX30-DT SNX31 SNX32 SNX33 SNX4 SNX5 SNX6 SNX7 SNX8 SNX9 SNX9-AS1 SOAT1 SOAT2 SOBP SOCS1 SOCS2 SOCS2-AS1 SOCS3 SOCS3-DT SOCS4 SOCS5 SOCS6 SOCS7 SOD1 SOD2
SOD3 SON SORBS1 SORBS2 SORBS2-AS1 SORBS3 SORCS1 SORCS2 SORD SORD2P SORL1 SORL1-AS1 SORT1 SOS1 SOS2 SOSTDC1 SOWAHB SOWAHC SOX12 SOX13 SOX15 SOX17 SOX18 SOX2 SOX2-OT
SOX3 SOX30 SOX5 SOX5-AS1 SOX6 SOX7 SOX7-AS1 SOX8 SOX9 SOX9-AS1 SP1 SP100 SP110 SP140 SP140L SP2 SP3 SP4 SP5 SP6 SP7 SP8 SPA17 SPAAR SPACA5
SPACA6 SPACA6-AS1 SPACA7 SPACA9 SPACDR SPAG1 SPAG16 SPAG17 SPAG4 SPAG5 SPAG6 SPAG7 SPAG8 SPAG9 SPANXB1 SPARC SPARCL1 SPART SPART-AS1 SPAST SPATA1 SPATA12 SPATA13 SPATA16 SPATA17
SPATA18 SPATA2 SPATA20 SPATA21 SPATA24 SPATA2L SPATA3 SPATA31B1P SPATA31E1 SPATA31F1 SPATA31G1 SPATA32 SPATA33 SPATA4 SPATA41 SPATA42 SPATA6 SPATA6L SPATA7 SPATC1 SPATC1L SPATS2 SPATS2L SPC24 SPC25
SPCS1 SPCS2 SPCS3 SPCS3-AS1 SPDEF SPDL1 SPDYA SPECC1 SPECC1-DT SPECC1L SPECC1L-ADORA2A SPEF1 SPEF2 SPEG SPEN SPEN-AS1 SPESP1 SPG11 SPG21 SPHAR SPHK1 SPHK2 SPICE1 SPICP4 SPIDR
SPIN1 SPIN2B SPIN3 SPIN4 SPINDOC SPINK1 SPINK13 SPINK4 SPINK5 SPINK6 SPINK7 SPINT1 SPINT1-AS1 SPINT2 SPINT3 SPIRE1 SPIRE2 SPMAP2 SPMAP2L SPMIP1 SPMIP10 SPMIP3 SPMIP4 SPMIP8 SPNS1

Factor: NR3C1 (nuclear receptor subfamily 3 group C member 1)
